PHENAZOCINE
Homo sapiens, Probes & Drugs

Targets (4):
- OPRD1 (opioid receptor delta 1): inhibitor
- OPRK1 (opioid receptor kappa 1): inhibitor
- OPRM1 (opioid receptor mu 1): inhibitor; biochemical pActivity 7.21
- SIGMAR1 (sigma receptor chaperone 1): biochemical pActivity 8.4
